# calcium ion binding

Organism: Caenorhabditis elegans
Source: Gene Ontology annotations
Aspect: molecular function
Evidence codes: IBA biological aspect of ancestor; IDA direct assay; IEA electronic annotation; ISS sequence or structural similarity; NAS non-traceable author statement

Binding to a calcium ion (Ca2+).

Genes annotated directly (14):
- cnb-1 (EF-hand domain-containing protein;Protein phosphatase 2B regulatory subunit cnb-1): enables, IDA PMID:12221132; IEA
- cnx-1 (Calnexin): enables, IDA PMID:16256074; IEA; IBA
- crt-1 (Calreticulin): enables, IDA PMID:11553721; IEA; IBA
- csq-1 (Calsequestrin): enables, IDA PMID:11058082; IEA; IBA
- K02F3.2 (putative calcium-binding mitochondrial carrier K02F3.2): enables, IEA; ISS
- nucb-1 (NUCB1-like N-terminal domain-containing protein): enables, IBA; IEA
- ost-1 (Kazal-like domain-containing protein;SPARC): enables, IDA PMID:7760737; IEA; IBA
- pat-10 (EF-hand domain-containing protein): enables, IEA; IBA; ISS PMID:10402470
- snt-1 (C2 domain-containing protein;Synaptotagmin-1): enables, IDA PMID:33570571
- snt-3 (C2 domain-containing protein): enables, IDA PMID:33570571
- stim-1 (Stromal interaction molecule 1): enables, IBA; ISS PMID:16966474
- tax-6 (Serine/threonine-protein phosphatase 2B catalytic subunit): enables, IDA PMID:12221132
- unc-31 (Calcium-dependent secretion activator): enables, ISS PMID:9289490
- Y43F8C.13 (Nucleoside hydrolase): enables, IDA PMID:28218438

Genes annotated directly: enables, IEA (127):
dex-1, W09G12.7, H10E21.4, cdh-5, F16F9.3, nid-1, unc-13, eea-1, R05G6.9, F55A11.1, cdh-10, crld-1, ZK1307.8, nex-2, cdh-7, T10H9.8, letm-1, ZC506.1, efk-1, F17E5.2, rme-2, egas-4, T02G5.3, Y64G10A.7, mlc-3,
T06E6.1, cex-1, gpdh-3, bug-1, plc-4, mlc-7, casy-1, nas-39, R09H10.6, mlc-4, egas-3, T03F1.11, F10C2.5, lrp-1, F55H12.3, dgn-1, mlc-5, ZK563.7, C29E4.14, lin-12, cbn-1, fkb-7, B0393.5, gldi-2, smoc-1,
crb-1, fbl-1, cdh-9, pef-1, C03H5.4, bli-3, egl-8, unc-2, glp-1, rme-1, mec-1, cdh-8, slt-1, fmil-1, spe-36, mlc-2, rom-2, mlc-1, test-1, M04F3.4, reps-1, rgef-1, C07A9.5, itsn-1, cdh-12,
cubn-1, miro-1, sli-1, cdh-3, Y46G5A.29, nex-3, C50C3.5, atn-1, unc-68, nlr-1, mans-3, tbc-9, T01D3.6, mans-4, pkd-2, spe-9, ccdc-47, egas-1, nex-4, sgca-1, unc-52, duox-2, apy-1, cex-2, mup-4,
cdh-1, hmr-1, spc-1, clec-78, cal-7, C47E12.3, C36C9.6, mans-1, egas-2, him-17, F43B10.1, mans-2, F14B4.1, C40H5.2, mlc-6, eat-20, rsef-1, spc-2, F19C6.3, dgk-3, mua-3, fmi-1, mec-9, cyk-3, C07E3.9,
T04F3.4, dig-1

Genes annotated directly: enables, IEA; IBA (34):
B0563.7, C56C10.9, cal-1, cal-2, cal-3, cal-4, cal-5, cal-8, calm-1, calu-2, cdh-4, chpf-1, chpf-2, cmd-1, E02A10.3, efhd-1, F23F1.2, F43C9.2, K03A1.4, micu-1, micu-3, ncs-1, ncs-2, ncs-3, ncs-4,
ncs-5, ncs-6, ncs-7, pbo-1, R08D7.5, T27C10.9, tnc-2, Y69A2AL.2, Y73C8B.5

Genes annotated directly: enables, IBA (7):
agr-1 ccd-5 esyt-2 itr-1 mctp-1 T09B4.4 tct-1

Complexes and other annotated entities (1):
- Calcineurin-Calmodulin complex: enables, NAS PMID:12221132

Identifier: GO:0005509
Parent terms: is a metal ion binding
